Disease: senile cataract
Species: Mus musculus
Database: Alliance of Genome Resources disease annotations
Description: A cataract that is characterized by thickening and loss of transparency of the lens with age progression, caused by a multifactorial etiology related to aging.
Identifier: DOID:9669
Synonyms: age-related cataract
Parent terms: is a cataract; is a Diseases of the Aged
Child terms with annotated genes: nuclear senile cataract (1)
Evidence codes: IEA electronic annotation

Associated genes (22):
- Wrn (Werner syndrome RecQ like helicase): implicated via orthology, IEA based on WRN (Hsa)
- Mt2 (metallothionein 2): marker via orthology, IEA based on MT2A (Hsa)
- Ogg1 (8-oxoguanine DNA-glycosylase 1): implicated via orthology, IEA based on OGG1 (Hsa)
- Nat2 (N-acetyltransferase 2 (arylamine N-acetyltransferase)): implicated via orthology, IEA based on NAT2 (Hsa)
- Sirt1 (sirtuin 1): marker via orthology, IEA based on SIRT1 (Hsa)
- Nat3 (N-acetyltransferase 3): implicated via orthology, IEA based on NAT2 (Hsa)
- Nat1 (N-acetyl transferase 1): implicated via orthology, IEA based on NAT2 (Hsa)
- Cat (catalase): marker via orthology, IEA based on CAT (Hsa)
- Gstp3 (glutathione S-transferase pi 3): implicated via orthology, IEA based on GSTP1 (Hsa)
- Gsr (glutathione reductase): marker via orthology, IEA based on GSR (Hsa)
- Gstt1 (glutathione S-transferase, theta 1): implicated via orthology, IEA based on GSTT1 (Hsa)
- Gstm2 (glutathione S-transferase, mu 2): implicated via orthology, IEA based on GSTM1 (Hsa)
- Ercc2 (excision repair cross-complementing rodent repair deficiency, complementation group 2): implicated via orthology, IEA based on ERCC2 (Hsa)
- Hspa1b (heat shock protein family A (Hsp70) member 1B): implicated via orthology, IEA based on HSPA1B (Hsa)
- Gstp2 (glutathione S-transferase, pi 2): implicated via orthology, IEA based on GSTP1 (Hsa)
- Gstm3 (glutathione S-transferase, mu 3): implicated via orthology, IEA based on GSTM1 (Hsa)
- Gstm1 (glutathione S-transferase, mu 1): implicated via orthology, IEA based on GSTM1 (Hsa)
- Xrcc1 (X-ray repair complementing 1): implicated via orthology, IEA based on XRCC1 (Hsa)
- Gstp1 (glutathione S-transferase, pi 1): implicated via orthology, IEA based on GSTP1 (Hsa)
- Gstm6 (glutathione S-transferase, mu 6): implicated via orthology, IEA based on GSTM1 (Hsa)
- Atm (ataxia telangiectasia mutated): implicated via orthology, IEA based on ATM (Hsa)
- Cdkn1b (cyclin dependent kinase inhibitor 1B): marker via orthology, IEA based on CDKN1B (Hsa)

Further genes annotated to more specific terms (1):
- Fto (FTO alpha-ketoglutarate dependent dioxygenase)
